# NECAP2

Organism: Homo sapiens
Source: Enrichr library BioPlex 2017
Set type: proteins that physically interact with the named protein or belong to its complex
Resource: http://bioplex.hms.harvard.edu/

Genes (14):
- ANKRD28 (ankyrin repeat domain 28)
- AP1B1 (adaptor related protein complex 1 subunit beta 1)
- AP2A1 (adaptor related protein complex 2 subunit alpha 1)
- AP2A2 (adaptor related protein complex 2 subunit alpha 2)
- AP2B1 (adaptor related protein complex 2 subunit beta 1)
- AP2M1 (adaptor related protein complex 2 subunit mu 1)
- AP2S1 (adaptor related protein complex 2 subunit sigma 1)
- CARM1 (coactivator associated arginine methyltransferase 1)
- ITSN1 (intersectin 1)
- NECAP1 (NECAP endocytosis associated 1)
- RUNDC3A (RUN domain containing 3A)
- SPATA1 (spermatogenesis associated 1)
- TES (testin LIM domain protein)
- ZYG11B (zyg-11 family member B, cell cycle regulator)
